# response to cadmium ion

Organism: Rattus norvegicus
Source: Gene Ontology annotations
Aspect: biological process
Evidence codes: IDA direct assay; IEA electronic annotation; IEP expression pattern; ISO sequence orthology

Any process that results in a change in state or activity of a cell or an organism (in terms of movement, secretion, enzyme production, gene expression, etc.) as a result of a cadmium (Cd) ion stimulus.

Genes annotated directly (44):
- B2m (beta-2 microglobulin): involved in, IEP PMID:17327699
- Gclc (glutamate-cysteine ligase, catalytic subunit): involved in, IEP PMID:10702364
- Abcb1a (ATP binding cassette subfamily B member 1A): involved in, IEP PMID:17136310
- Sord (sorbitol dehydrogenase): involved in, IDA PMID:10620479
- Gpam (glycerol-3-phosphate acyltransferase, mitochondrial): involved in, IEP PMID:17066326
- Gsr (glutathione-disulfide reductase): involved in, IEP PMID:24758558
- Ctnnb1 (catenin beta 1): involved in, IEP PMID:17136310
- Cpa1 (carboxypeptidase A1): involved in, IDA PMID:15865404
- Cat (catalase): involved in, IEP PMID:18655190
- Pcna (proliferating cell nuclear antigen): involved in, IEP PMID:15638412
- Slc34a1 (solute carrier family 34 member 1): involved in, IEA; ISO
- Slc11a2 (solute carrier family 11 member 2): involved in, IEP PMID:19083094
- Cyp11a1 (cytochrome P450, family 11, subfamily a, polypeptide 1): involved in, IEP PMID:15223132
- Sparc (secreted protein acidic and cysteine rich): involved in, IEP PMID:9232954
- Got1 (glutamic-oxaloacetic transaminase 1): involved in, IEP PMID:29101047
- Mfn2 (mitofusin 2): involved in, IEP PMID:25388156
- Cyb5a (cytochrome b5 type A): involved in, IEP PMID:14595535
- Cdkn1b (cyclin-dependent kinase inhibitor 1B): involved in, IEP PMID:16730872
- mt-Cytb (cytochrome b, mitochondrial): involved in, IDA PMID:8269544
- Mt1a (metallothionein 1a): involved in, IEP PMID:19938953
- Ache (acetylcholinesterase): involved in, IEP PMID:27491636
- Tert (telomerase reverse transcriptase): involved in, IEP PMID:21181359
- Prnp (prion protein): involved in, IDA PMID:16148034
- Cdk2 (cyclin dependent kinase 2): involved in, IEP PMID:16730872
- Cdk1 (cyclin-dependent kinase 1): involved in, IEP PMID:16730872
- Bdh1 (3-hydroxybutyrate dehydrogenase 1): involved in, IEP PMID:9343363
- Dtymk (deoxythymidylate kinase): involved in, IEP PMID:223769
- Kit (KIT proto-oncogene receptor tyrosine kinase): involved in, IEP PMID:24462979
- Cyp3a23-3a1 (cytochrome P450, family 3, subfamily a, polypeptide 23-polypeptide 1): involved in, IEP PMID:14595535
- Ercc1 (ERCC excision repair 1, endonuclease non-catalytic subunit): involved in, IEP PMID:25729986
- Hsd17b3 (hydroxysteroid (17-beta) dehydrogenase 3): involved in, IEP PMID:20957662
- Haao (3-hydroxyanthranilate 3,4-dioxygenase): involved in, ISO
- Gpi (glucose-6-phosphate isomerase): involved in, IEP PMID:10536756
- Arg1 (arginase 1): involved in, IEP PMID:16570515
- Npc1 (NPC intracellular cholesterol transporter 1): involved in, IDA PMID:12890491
- Ada (adenosine deaminase): involved in, IEP PMID:27491636
- Hsd3b1 (hydroxy-delta-5-steroid dehydrogenase, 3 beta- and steroid delta-isomerase 1): involved in, IEP PMID:18972398
- Pth (parathyroid hormone): involved in, IEP PMID:22708652
- Hsd3b2 (hydroxy-delta-5-steroid dehydrogenase, 3 beta- and steroid delta-isomerase 2): involved in, IEP PMID:18972398
- Arg2 (arginase 2): involved in, IEP PMID:16570515
- Alad (aminolevulinate dehydratase): involved in, IEP PMID:20019094; IDA PMID:7896311
- Ece1 (endothelin converting enzyme 1): involved in, IEP PMID:12189509
- Sod2 (superoxide dismutase 2): involved in, IEP PMID:20107868
- Nudt1 (nudix hydrolase 1): involved in, IEP PMID:11817101

Genes annotated directly: acts upstream of or within, ISO (5):
Camk2b, Gss, Mapk8, Mapk9, Mtf1

Further genes annotated to more specific terms (28):
- Cer1 (cerberus 1, DAN family BMP antagonist)
- Slc30a1 (solute carrier family 30 member 1)
- Cyp1a2 (cytochrome P450, family 1, subfamily a, polypeptide 2)
- Atp7a (ATPase copper transporting alpha)
- Cfh (complement factor H)
- Sod1 (superoxide dismutase 1)
- Hsf1 (heat shock transcription factor 1)
- Slc11a1 (solute carrier family 11 member 1)
- Hmox1 (heme oxygenase 1)
- Mt3 (metallothionein 3)
- Ppp5c (protein phosphatase 5, catalytic subunit)
- Cybb (cytochrome b-245 beta chain)
- Foxa2 (forkhead box A2)
- Mt4 (metallothionein 4)
- Hspa8 (heat shock protein family A (Hsp70) member 8)
- Slc39a8 (solute carrier family 39 member 8)
- Ube2d2b (ubiquitin-conjugating enzyme E2D 2B)
- Sumo1 (small ubiquitin-like modifier 1)
- Enpp2 (ectonucleotide pyrophosphatase/phosphodiesterase 2)
- Ogg1 (8-oxoguanine DNA glycosylase)
- Ube2d3 (ubiquitin-conjugating enzyme E2D 3)
- Star (steroidogenic acute regulatory protein)
- Abcb6 (ATP binding cassette subfamily B member 6)
- Gsn (gelsolin)
- Hesx1 (HESX homeobox 1)
- Mt2 (metallothionein 2)
- Sox2 (SRY-box transcription factor 2)
- Daxx (death-domain associated protein)

Identifier: GO:0046686
Synonyms: response to cadmium
Parent terms: is a response to metal ion
Child terms with annotated genes: cellular response to cadmium ion (29); stress response to cadmium ion (5)
